# MP:0010168 increased CD4-positive, CD25-positive, alpha-beta regulatory T cell number

Organism: Mus musculus
Source: Enrichr library MGI Mammalian Phenotype 2017
Set type: genes associated with a phenotype

Genes (10):
Duoxa2, Enc1, Inpp1, Kcnh3, Mau2, Ndufb8, Pepd, Setd5, Wdr37, Zscan10
